Organism: Gallus gallus
Source: Gene Ontology annotations
Aspect: molecular function
Evidence codes: IEA electronic annotation; ISS sequence or structural similarity

Genes annotated directly (2):
- CTSD (cathepsin D): enables, IEA
- LOC423176 (astacin like metalloendopeptidase 1): enables, ISS PMID:22472438

Further genes annotated to more specific terms (55):
PSEN1, BACE1, LOC112532140, CYM, BACE2, A0A8V0X645, A0A8V0X6E3, NCSTN, CTSE2, NRIP2, A0A3Q2UIC2, HM13, A0A8V0WZG5, A0A8V0YTQ0, A0A8V0YJC3, LOC112531814, SPPL2C, DDI2, REN, CTSE1, SPPL2A, A0A8V0XX66, A0A8V0YKI3, PGB, A0A8V0XNF0,
A0A3Q2UC66, CASP7, LOC100857834, LOC107050476, A0A8V0YSD8, A0A8V0Z7W3, LOC112530482, A0A3Q2UPW6, PSEN2, A0A8V0YA33, LOC107052288, SPPL3, A0A8V0YA35, A0A8V0XWV7, A0A8V0Y5I8, PGC2, A0A8V0X900, A0A8V0YL38, A0A8V0XFW7, PGA3, A0A8V0YEU5, A0A8V0YET1, A0A8V0X8L2, A0A8V0Z880, A0A8V0YQY6,
A0A8V0XIR6, A0A8V0XAE5, A0A8V0XW86, A0A8V0ZV91, A0A8V0YIQ4

GO term: aspartic-type peptidase activity
Catalysis of the hydrolysis of peptide bonds in a polypeptide chain by a mechanism in which a water molecule bound by the side chains of aspartic residues at the active center acts as a nucleophile.
Identifier: GO:0070001
Parent terms: is a peptidase activity
Child terms with annotated genes: aspartic-type endopeptidase activity (56)
